isolated microphthalmia 8
Homo sapiens, GenCC gene-disease validity submissions

Identifier: MONDO:0014050

Genes (1):
- ALDH1A3 (aldehyde dehydrogenase 1 family member A3): strong (autosomal recessive, Labcorp Genetics (formerly Invitae)) PMID:14623956 PMID:23312594; strong (autosomal recessive, PanelApp Australia) PMID:23312594 PMID:23591992
